Organism: Xenopus laevis
Source: Alliance of Genome Resources disease annotations
Further genes annotated only to more specific terms: 2542
Evidence codes: IEA electronic annotation

Associated genes (127):
- abca1.L (ATP binding cassette subfamily A member 1 L homeolog): implicated via orthology, IEA based on ABCA1 (Hsa)
- abca1.S (ATP binding cassette subfamily A member 1 S homeolog): implicated via orthology, IEA based on ABCA1 (Hsa)
- acat2.L (acetyl-CoA acetyltransferase 2 L homeolog): implicated via orthology, IEA based on ACAT2 (Hsa)
- acat2.S (acetyl-CoA acetyltransferase 2 S homeolog): implicated via orthology, IEA based on ACAT2 (Hsa)
- adipoq.L (adiponectin, C1Q and collagen domain containing L homeolog): marker via orthology, IEA based on ADIPOQ (Hsa)
- adipoq.S (adiponectin, C1Q and collagen domain containing S homeolog): marker via orthology, IEA based on ADIPOQ (Hsa)
- adrb2.L (adrenoceptor beta 2 L homeolog): implicated via orthology, IEA based on ADRB2 (Hsa)
- adrb2.S (adrenoceptor beta 2 S homeolog): implicated via orthology, IEA based on ADRB2 (Hsa)
- agtr1.L (angiotensin II receptor type 1 L homeolog): implicated via orthology, IEA based on AGTR1 (Hsa)
- agtr1.S (angiotensin II receptor type 1 S homeolog): implicated via orthology, IEA based on AGTR1 (Hsa)
- alpl.L (alkaline phosphatase, liver/bone/kidney L homeolog): marker via orthology, IEA based on ALPL (Hsa)
- alpl.S (alkaline phosphatase, liver/bone/kidney S homeolog): marker via orthology, IEA based on ALPL (Hsa)
- apoa1.L (apolipoprotein A-I L homeolog): marker via orthology, IEA based on APOA1 (Hsa)
- apoa1.S (apolipoprotein A-I S homeolog): marker via orthology, IEA based on APOA1 (Hsa)
- apoa5.L (apolipoprotein A5 L homeolog): implicated via orthology, IEA based on APOA5 (Hsa)
- apoa5.S (apolipoprotein A5 S homeolog): implicated via orthology, IEA based on APOA5 (Hsa)
- apob.L (apolipoprotein B L homeolog): marker via orthology, IEA based on APOB (Hsa)
- apob.S (apolipoprotein B S homeolog): marker via orthology, IEA based on APOB (Hsa)
- apom.L (apolipoprotein M L homeolog): marker via orthology, IEA based on APOM (Hsa)
- avp.L (arginine vasopressin L homeolog): implicated via orthology, IEA based on AVP (Hsa)
- avp.S (arginine vasopressin S homeolog): implicated via orthology, IEA based on AVP (Hsa)
- baat.S (bile acid-CoA:amino acid N-acyltransferase S homeolog): implicated via orthology, IEA based on BAAT (Hsa)
- bche.L (butyrylcholinesterase L homeolog): marker via orthology, IEA based on BCHE (Hsa)
- bche.S (butyrylcholinesterase S homeolog): marker via orthology, IEA based on BCHE (Hsa)
- bchel.L (butyrylcholinesterase like L homeolog): marker via orthology, IEA based on BCHE (Hsa)
- bchel.S: marker via orthology, IEA based on BCHE (Hsa)
- bdnf.L (brain-derived neurotrophic factor L homeolog): marker via orthology, IEA based on BDNF (Hsa)
- bdnf.S (brain-derived neurotrophic factor S homeolog): marker via orthology, IEA based on BDNF (Hsa)
- bglap.S (bone gamma-carboxyglutamate protein S homeolog): marker via orthology, IEA based on BGLAP (Hsa)
- c3.L (complement C3 L homeolog): marker via orthology, IEA based on C3 (Hsa)
- c3.S (complement C3 S homeolog): marker via orthology, IEA based on C3 (Hsa)
- capn10.L (calpain 10 L homeolog): implicated via orthology, IEA based on CAPN10 (Hsa)
- cck.L (cholecystokinin L homeolog): marker via orthology, IEA based on CCK (Hsa)
- cck.S (cholecystokinin S homeolog): marker via orthology, IEA based on CCK (Hsa)
- cd36.L (CD36 molecule (CD36 blood group) L homeolog): implicated via orthology, IEA based on CD36 (Hsa)
- cd36.S (CD36 molecule (CD36 blood group) S homeolog): implicated via orthology, IEA based on CD36 (Hsa)
- cd40lg.L (CD40 ligand (TNF superfamily, member 5, hyper-IgM syndrome) L homeolog): marker via orthology, IEA based on CD40LG (Hsa)
- cd40lg.S (CD40 ligand (TNF superfamily, member 5, hyper-IgM syndrome) S homeolog): marker via orthology, IEA based on CD40LG (Hsa)
- ciita.L (class II, major histocompatibility complex, transactivator L homeolog): implicated via orthology, IEA based on CIITA (Hsa)
- ciita.S (class II, major histocompatibility complex, transactivator S homeolog): implicated via orthology, IEA based on CIITA (Hsa)
- crp.2.L (C-reactive protein, pentraxin-related, gene 2 L homeolog): implicated via orthology, IEA based on CRP (Hsa)
- crp.2.S (C-reactive protein, pentraxin-related, gene 2 S homeolog): implicated via orthology, IEA based on CRP (Hsa)
- crp.4.L (C-reactive protein, pentraxin-related, gene 4 L homeolog): implicated via orthology, IEA based on CRP (Hsa)
- crp.L (C-reactive protein, pentraxin-related L homeolog): implicated via orthology, IEA based on CRP (Hsa)
- dio2.L (deiodinase, iodothyronine, type 2 L homeolog): implicated via orthology, IEA based on DIO2 (Hsa)
- dio2.S (deiodinase, iodothyronine, type 2 S homeolog): implicated via orthology, IEA based on DIO2 (Hsa)
- ephx1.L (epoxide hydrolase 1, microsomal (xenobiotic) L homeolog): implicated via orthology, IEA based on EPHX1 (Hsa)
- ephx1.S (epoxide hydrolase 1, microsomal (xenobiotic) S homeolog): implicated via orthology, IEA based on EPHX1 (Hsa)
- f3.L (coagulation factor III (thromboplastin, tissue factor) L homeolog): marker via orthology, IEA based on F3 (Hsa)
- f3.S (coagulation factor III (thromboplastin, tissue factor) S homeolog): marker via orthology, IEA based on F3 (Hsa)
- fabp2.L (fatty acid binding protein 2 L homeolog): implicated via orthology, IEA based on FABP2 (Hsa)
- fabp2.S (fatty acid binding protein 2 S homeolog): implicated via orthology, IEA based on FABP2 (Hsa)
- fabp4.L (fatty acid binding protein 4, adipocyte L homeolog): marker via orthology, IEA based on FABP4 (Hsa)
- fabp4.S (fatty acid binding protein 4, adipocyte S homeolog): marker via orthology, IEA based on FABP4 (Hsa)
- fto.L (FTO alpha-ketoglutarate dependent dioxygenase L homeolog): implicated via orthology, IEA based on FTO (Hsa)
- gckr.L (glucokinase regulator L homeolog): implicated via orthology, IEA based on GCKR (Hsa)
- ggt1.L (gamma-glutamyltransferase 1 L homeolog): marker via orthology, IEA based on GGT1 (Hsa) | implicated via orthology, IEA based on GGT1 (Hsa)
- ggt1.S (gamma-glutamyltransferase 1 S homeolog): marker via orthology, IEA based on GGT1 (Hsa) | implicated via orthology, IEA based on GGT1 (Hsa)
- gnas.L (GNAS complex locus L homeolog): implicated via orthology, IEA based on GNAS (Hsa)
- gnas.S (GNAS complex locus S homeolog): implicated via orthology, IEA based on GNAS (Hsa)
- gpx3.L (glutathione peroxidase 3 L homeolog): marker via orthology, IEA based on GPX3 (Hsa)
- gpx3.S (glutathione peroxidase 3 S homeolog): marker via orthology, IEA based on GPX3 (Hsa)
- gstm1.S (glutathione S-transferase mu 1 S homeolog): implicated via orthology, IEA based on GSTM1 (Hsa)
- hgf.L (hepatocyte growth factor L homeolog): implicated via orthology, IEA based on HGF (Hsa)
- hgf.S (hepatocyte growth factor S homeolog): implicated via orthology, IEA based on HGF (Hsa)
- hnf4a.L (hepatocyte nuclear factor 4 alpha L homeolog): implicated via orthology, IEA based on HNF4A (Hsa)
- hnf4a.S (hepatocyte nuclear factor 4 alpha S homeolog): implicated via orthology, IEA based on HNF4A (Hsa)
- hsd11b1.L (hydroxysteroid (11-beta) dehydrogenase 1 L homeolog): implicated via orthology, IEA based on HSD11B1 (Hsa) | marker via orthology, IEA based on HSD11B1 (Hsa)
- hsd11b1.S (hydroxysteroid (11-beta) dehydrogenase 1 S homeolog): marker via orthology, IEA based on HSD11B1 (Hsa) | implicated via orthology, IEA based on HSD11B1 (Hsa)
- igf1.L (insulin like growth factor 1 L homeolog): implicated via orthology, IEA based on IGF1 (Hsa)
- igf1.S (insulin like growth factor 1 S homeolog): implicated via orthology, IEA based on IGF1 (Hsa)
- igfbp2.L (insulin like growth factor binding protein 2 L homeolog): marker via orthology, IEA based on IGFBP2 (Hsa)
- igfbp2.S (insulin like growth factor binding protein 2 S homeolog): marker via orthology, IEA based on IGFBP2 (Hsa)
- il6r.L (interleukin 6 receptor L homeolog): implicated via orthology, IEA based on IL6R (Hsa)
- il6r.S (interleukin 6 receptor S homeolog): implicated via orthology, IEA based on IL6R (Hsa)
- inppl1a.L (inositol polyphosphate phosphatase-like 1a L homeolog): implicated via orthology, IEA based on INPPL1 (Hsa)
- ins.L (insulin L homeolog): marker via orthology, IEA based on INS (Hsa)
- ins.S (insulin S homeolog): marker via orthology, IEA based on INS (Hsa)
- itgav.L (integrin subunit alpha V L homeolog): marker via orthology, IEA based on ITGAV (Hsa)
- lep.L (leptin L homeolog): marker via orthology, IEA based on LEP (Hsa)
- lep.S (leptin S homeolog): marker via orthology, IEA based on LEP (Hsa)
- lipg.L (lipase, endothelial L homeolog): marker via orthology, IEA based on LIPG (Hsa)
- lipg.S (lipase, endothelial S homeolog): marker via orthology, IEA based on LIPG (Hsa)
- lmna.L (lamin A/C L homeolog): implicated via orthology, IEA based on LMNA (Hsa)
- lmna.S (lamin A/C S homeolog): implicated via orthology, IEA based on LMNA (Hsa)
- lrp6.L (LDL receptor related protein 6 L homeolog): implicated via orthology, IEA based on LRP6 (Hsa)
- lrp6.S (LDL receptor related protein 6 S homeolog): implicated via orthology, IEA based on LRP6 (Hsa)
- lrpap1.L (LDL receptor related protein associated protein 1 L homeolog): implicated via orthology, IEA based on LRPAP1 (Hsa)
- lta4h.L (leukotriene A4 hydrolase L homeolog): marker via orthology, IEA based on LTA4H (Hsa)
- mtmr9.L (myotubularin related protein 9 L homeolog): implicated via orthology, IEA based on MTMR9 (Hsa)
- mtmr9.S (myotubularin related protein 9 S homeolog): implicated via orthology, IEA based on MTMR9 (Hsa)
- nampt.L (nicotinamide phosphoribosyltransferase L homeolog): marker via orthology, IEA based on NAMPT (Hsa)
- nampt.S (nicotinamide phosphoribosyltransferase S homeolog): marker via orthology, IEA based on NAMPT (Hsa)
- nbn.L (nibrin L homeolog): implicated via orthology, IEA based on NBN (Hsa)
- ngf.L (nerve growth factor L homeolog): marker via orthology, IEA based on NGF (Hsa)
- ngf.S (nerve growth factor S homeolog): marker via orthology, IEA based on NGF (Hsa)
- nox1.L (NADPH oxidase 1 L homeolog): marker via orthology, IEA based on NOX1 (Hsa)
- nppb.L (natriuretic peptide B L homeolog): marker via orthology, IEA based on NPPB (Hsa)
- nppb.S (natriuretic peptide B S homeolog): marker via orthology, IEA based on NPPB (Hsa)
- plat.L (plasminogen activator, tissue L homeolog): marker via orthology, IEA based on PLAT (Hsa)
- prl.2.L (prolactin, gene 2 L homeolog): marker via orthology, IEA based on PRL (Hsa)
- prl.2.S (prolactin, gene 2 S homeolog): marker via orthology, IEA based on PRL (Hsa)
- prl.L (prolactin, gene 1 L homeolog): marker via orthology, IEA based on PRL (Hsa)
- prl.S (prolactin, gene 1 S homeolog): marker via orthology, IEA based on PRL (Hsa)
- rbp4.L (retinol binding protein 4 L homeolog): marker via orthology, IEA based on RBP4 (Hsa)
- rbp4.S (retinol binding protein 4 S homeolog): marker via orthology, IEA based on RBP4 (Hsa)
- scg3.L (secretogranin III L homeolog): implicated via orthology, IEA based on SCG3 (Hsa)
- scg3.S (secretogranin III S homeolog): implicated via orthology, IEA based on SCG3 (Hsa)
- selp.L (selectin P L homeolog): marker via orthology, IEA based on SELP (Hsa)
- selp.S (selectin P S homeolog): marker via orthology, IEA based on SELP (Hsa)
- smarcc1.L (SWI/SNF related BAF chromatin remodeling complex subunit C1 L homeolog): marker via orthology, IEA based on SMARCC1 (Hsa)
- smarcc1.S (SWI/SNF related BAF chromatin remodeling complex subunit C1 S homeolog): marker via orthology, IEA based on SMARCC1 (Hsa)
- soat2.L (sterol O-acyltransferase 2 L homeolog): implicated via orthology, IEA based on SOAT2 (Hsa)
- soat2.S (sterol O-acyltransferase 2 S homeolog): implicated via orthology, IEA based on SOAT2 (Hsa)
- srebf1.L (sterol regulatory element binding transcription factor 1 L homeolog): implicated via orthology, IEA based on SREBF1 (Hsa)
- srebf1.S (sterol regulatory element binding transcription factor 1 S homeolog): implicated via orthology, IEA based on SREBF1 (Hsa)
- tf.L (transferrin L homeolog): marker via orthology, IEA based on TF (Hsa)
- tf.S (transferrin S homeolog): marker via orthology, IEA based on TF (Hsa)
- tjp2.L (tight junction protein 2 L homeolog): implicated via orthology, IEA based on TJP2 (Hsa)
- tjp2.S (tight junction protein 2 S homeolog): implicated via orthology, IEA based on TJP2 (Hsa)
- tnfrsf1a.L (TNF receptor superfamily member 1A L homeolog): implicated via orthology, IEA based on TNFRSF1A (Hsa)
- tnfrsf1a.S (TNF receptor superfamily member 1A S homeolog): implicated via orthology, IEA based on TNFRSF1A (Hsa)
- trpv4.L (transient receptor potential cation channel, subfamily V, member 4 L homeolog): implicated via orthology, IEA based on TRPV4 (Hsa)
- trpv4.S (transient receptor potential cation channel, subfamily V, member 4 S homeolog): implicated via orthology, IEA based on TRPV4 (Hsa)
- vegfa.L (vascular endothelial growth factor A L homeolog): marker via orthology, IEA based on VEGFA (Hsa)
- vegfa.S (vascular endothelial growth factor A S homeolog): marker via orthology, IEA based on VEGFA (Hsa)
- vwf.L (von Willebrand factor L homeolog): marker via orthology, IEA based on VWF (Hsa)

Disease: disease of metabolism
A disease that involves errors in metabolic processes of building or degradation of molecules.
Identifier: DOID:0014667
Synonyms: metabolic disease; metabolic diseases; thesaurismoses; thesaurismosis
Parent terms: is a Nutritional and Metabolic Diseases
Child terms with annotated genes: mineral metabolism disease (167); acquired metabolic disease (610); phosphorus metabolism disease (24); lipid metabolism disorder (418); inherited metabolic disorder (2070); Proteostasis Deficiencies (377); Metabolic Bone Diseases (100); Metabolic Skin Diseases (35); Malabsorption Syndromes (42); Water-Electrolyte Imbalance (16); Metabolic Brain Diseases (293); Metabolic Syndrome (2); Acid-Base Imbalance (29); DNA Repair-Deficiency Disorders (143)
